Organism: Mus musculus
Source: ChIP-Atlas target genes
Method: ChIP-seq peaks within 1 kb of the transcription start site, averaged over public experiments; at most 1,000 genes are listed

Genes ranked by mean peak score (670):
Krtap9-22, Rimbp3, Krtap9-21, Krtap9-1, Krtap9-20, Asmt, Krtap4-21, Krtap4-20, Krtap10-31, Krtap1-3, Sspn, Krtap10-33, Setd1a, Krtap16-1, Krtap4-9, Krtap10-23, Brpf1, Krtap4-25, Krtap4-13, Ing3, Krtap4-6, Krtap10-29, Krtap10-22, Krtap4-23, Krtap4-22,
Krtap10-34, Calm3, Krtap4-8, Krtap4-2, Krtap4-26, Krtap10-21, H2bc27, Krtap10-24, Krtap9-5, Sfi1, 1600014C10Rik, Coq7, H4f16, Fbxl5, Gm2237, Baz1b, Krtap4-7, Krtap10-28, Smarca5, Tbc1d8, Krtap10-4, Ccng1, Krtap10-20, Krtap5-20, Zfp397,
Krtap5-1, Pdp1, Adnp, Tia1, Ccar1, Ttc3, Pigp, Ube3d, Rfc4, Ccdc171, Wdr12, Carf, Shq1, Dux, Narf, Paip2, H3f3b, Trmo, Rap2a, Eef1a1, Eif4a1, Krtap4-27, Trim8, Sox2, Snrnp70,
Ark2n, Zfp963, Tcerg1, Pcbp1, Dcaf11, Dipk2a, Krtap10-10, Morf4l1, Fbxl20, Cutc, Cox15, Lrig2, H4c18, Krtap2-22, Hnrnpm, Rtn4, Krtap10-27, H3c7, H2bc9, Rbm33, Gtf2i, Nf1, Dynlt2a2, Dynlt2a3, Calm1,
Btbd17, Ermardl2, Ss18l2, Osbpl9, Calm2, Slc10a7, Rbmxl1, Tcte3, Mpp7, Ermardl1, Ebag9, H4c3, Sh3bp5, Sfswap, Abhd18, Mphosph9, Mtrfr, Hlcs, Insig2, Rbm39, Jpt1, Pkm, Kansl2, Txndc16, Gpr137c,
Snx11, Phyhipl, Ikbip, Calr, Bicd1, Apaf1, Ankrd40, Serac1, Gtf2h5, Elp1, Ankrd52, Abitram, Rhobtb3, Mapk8ip3, Ifrd1, Fbxl14, Rpl23, Prr36, Pnpla7, Mrpl41, Naca, Krtap10-30, Fubp1, Dnajb4, Cltc,
Gm10710, Tmem94, Kmt5b, Zfp346, Vgll3, Rrm2b, Rmi1, Plpp1, Ist1, Hnrnpk, Hjurp, Apba1, A730008H23Rik, Kansl1, Megf9, BC005537, Armh4, Zfp157, Sap30, H4c11, Trim35, Trap1, Ivns1abp, Ddx50, Kdg4,
Hmgb2, Epc1, Ppia, Cds2, Anapc5, Slirp, Nrp, Nr2f1, Nfx1, H4c8, Cat, Alkbh1, Rhob, Ap3m1, Adk, Zfp60, Sorcs1, Rpl21, Pcmtd1, Nefl, Mex3b, Med17, Mboat2, Krtap5-4, Hagh,
Gtf2b, Gm3636, Gar1, Fahd1, Chd9, Cabp1, Atp5f1e, Armc8, Rbm20, Fchsd2, Arnt, Zbtb21, Mrps18a, L3hypdh, Jkamp, Gid4, Clk4, BC049762, Arhgap19, Prcp, Kdm8, Hexim2, Gas2, Fancf, Ddias,
Cwc22, Caprin1, Atf4, Chn1, Lnpep, Lemd3, Actr8, Washc2, Tspyl4, Rpl27, Mrgpre, Lmnb1, Kmt2e, Ddx17, Stard6, Snrnp35, Rrp15, Psmd12, 4930503L19Rik, Pop7, Mapre2, H2bc4, H2ac6, Dock9, Cntrl,
Arhgap20, Trit1, Sh3gl2, Sap130, Gtpbp8, Edrf1, Bcl2l1, Spred1, Pafah1b1, Mex3a, Krtap9-3, Kctd8, Emb, Cd47, C2cd5, Anapc10, Abce1, 1700066M21Rik, Tmem267, Stpg2, Srsf5, Mex3d, Krtap1-4, Ddit4, Cops3,
Btbd9, Xrn2, Slc20a1, Pou2f1, Ddx5, Cep95, Rbm14, Inip, Gm21992, Adamtsl2, Actl6a, Cd24a, Tra2b, Skap2, Selenot, Rsrp1, Nceh1, Lrfn2, Hspa8, H2bc8, H2ac8, Rpl9, Mtch2, Lias, Znhit1,
Skp2, Pou3f2, Plod3, Lmbrd2, H2bc12, H2ac12, Gdap1l1, Copb2, Cep68, Atxn10, Tubb4b, Tuba1a, Kmt2d, Gm9222, Fam120a, Efna5, Drg1, Cdc25a, Adam19, Gm51598, Cdk5r1, Vgll4, Tsc1, Stat1, Zfp672,
Vcp, Ttc14, Septin9, Sema4c, Rsph3a, Rps27a, Mturn, Mrpl4, Mef2a, Mctp1, Map3k7, Ltv1, Larp1, Kdm4c, Kdm3a, Heatr6, Clhc1, Atrx, Wdr45b, Rps12, Ppm1l, Nup54, Gabarapl1, Vps16, Trim37,
Thap1, Ptp4a2, Pced1a, Nudcd3, Mlh1, Epm2aip1, Endov, Sp4, Mapkbp1, G3bp2, Cdc23, Arl4c, Ap3m2, Zc3h6, Timm17a, Slc35c1, Rere, Pgm2l1, Nfxl1, Lasp1, Htr5b, Dstn, Cdk5r2, Unc13b, Phf10,
Mapkapk5, Cotl1, Atp6v0e, Aldh3a2, Vezt, Tpm3, Slc5a6, Npm1, Nfatc2, Ilf3, Fgd6, Cblb, Atraid, Ubtd1, Tmtc4, St3gal6, Rab30, Nek4, Mms19, Fktn, Cdk11b, Spata31e2, Zfp787, Vdac1, Uba52,
Tes, Setd5, Rnf4, Nkain3, Dctn4, Ube3c, Telo2, Rpl22l1, Mib1, Lrrc57, Kif23, Ipo7, Haus2, H3c15, H3c14, H2ac19, H2ac18, Gmps, Glul, Fbxo3, BC003965, Atp6v1h, Ankrd37, Ankrd17, Alkbh3,
4931422A03Rik, Smarcb1, Rps7, Mtln, Ep300, Zzz3, Tsc22d2, Tmeff2, Sorbs2, Nup214, Mapk1, Dguok, Adss, Zkscan1, Sinhcaf, Rbm15, Pgm2, Ndufc2, Kdm5a, Hnrnpa0, Etv6, Ctr9, Rps23, Psat1, Map6,
Mab21l2, Herpud1, Gspt1, Krtap5-26, Dgke, Taf3, Rbm48, Prkce, Pex1, Hmgcr, Gpbp1l1, Calu, Tmem65, Skp1, Serbp1, Mrpl17, Mfhas1, Eef1akmt2, Akap11, Rps8, Ncapd2, Mrpl51, Kmt2c, Hnrnpa2b1, Eif1ad,
Dlat, Crim1, Cbx3, Banf1, Arhgap39, Ran, Prr3, Pmm1, Kcnma1, Impact, H4c4, Gnl1, Gmcl1, Exoc1, Dync1i2, Ythdc1, Tyw5, Thoc1, Thnsl1, Tcf12, Ppm1a, Plpp7, Orc4, Mtf1, Mettl25,
Med11, Mbd5, Mak16, Maip1, Insig1, Hadhb, Hadha, Fbxo11, Enkur, Dram2, Dnajc30, Cept1, Ccnt2, Ccdc59, Bud23, Bbs2, Abhd17c, Vps26c, Rpl36al, Rcbtb2, Nat10, Mgat2, Dus4l, Dffb, Cog5,
Cep104, Atxn2l, Actb, Tgfbrap1, Slc35f1, Gm3739, Esyt2, AI597479, Prmt6, Pinx1, Clcn3, Chordc1, B3gnt5, Ube2d1, Tpgs1, Krtap5-5, Fmc1, Cks2, Fdxacb1, Dus2, Ddx28, Creld2, Birc6, Atf7ip, Alg12,
Cfap68, Umad1, Stard7, Afg2a, Sh3bp2, Rprm, Rpa3, Nudt6, Ndufc1, Foxp1, Bclaf1, Ap1m1, Tmem237, Slc39a6, Slc22a21, Krtap10-35, Fbll1, Elp2, Csde1, Cdk2ap2, Zfhx2, Rpf2, Zgrf1, Wdr36, Stx18,
Stmn3, Srsf2, Mfsd11, Larp7, Igf1r, Hspa4l, Elovl4, Dennd5b, Crkl, Apmap, Rpl7a, Pip4k2a, Nell2, Med22, Lactb2, Klf10, Gm3696, Dhx9, Schip1, Pdpk1, Nrcam, Mphosph8, Krtap5-23, Eif1, Ckb,
Arl6ip1, Tpp2, Stxbp5, Slitrk5, Fam234b, Caml, Mrpl40, Hira, Gpr107, Cdc42ep3, Rab40c, Prom1, Pde12, Gpc6, Cry1, Ybx1, Saysd1, Lancl2, Dars1, Crls1, Ahcyl1, Thap11, Rpl8, Rpl26, Tyw3,
Srcap, Rangap1, Pcna, Fem1c, Cryz, Cited2, Wdr47, Rbks, Ppp2r3a, Pnisr, Babam2, Zzef1, Ppid, Pcdh9, Frmd4b, Cyb5d2, Ark2c, Ppp1r10, Mrps18b, Slc43a2, Dclk2, Cox7a2l, Arpc2, Bcas2, Ndufb1,
Fam110a, Dnajb1, Cpsf2, Chkb, Slc9d1, Supt20, Etv3, Dcun1d2, Asxl2, Nsd3, Gadd45g, Cipc, Rsbn1, Acly, Zfp788, Epb41l4a, Clpx, Slc3a2, Qsox1, Trp53

Factor: Hoxa5 (homeobox A5)
